Organism: Homo sapiens
Source: Gene Ontology annotations
Aspect: biological process
Evidence codes: IDA direct assay; NAS non-traceable author statement

Genes annotated directly (8):
- SMG8 (SMG8 nonsense mediated mRNA decay factor): involved in, NAS PMID:34698635
- RBM8A (RNA binding motif protein 8A): involved in, IDA PMID:19478851; NAS PMID:32517083
- ALYREF (Aly/REF export factor): involved in, NAS PMID:32517083
- SMG1 (SMG1 nonsense mediated mRNA decay associated PI3K related kinase): involved in, NAS PMID:34698635
- MAGOH (mago homolog, exon junction complex subunit): involved in, IDA PMID:19478851; NAS PMID:32517083
- SMG9 (SMG9 nonsense mediated mRNA decay factor): involved in, NAS PMID:34698635
- CASC3 (CASC3 exon junction complex subunit): involved in, IDA PMID:19478851
- EIF4A3 (eukaryotic translation initiation factor 4A3): involved in, IDA PMID:19478851; NAS PMID:32517083

Complexes and other annotated entities (3):
- ALYREF (Aly/REF export factor): involved in, NAS PMID:32517083
- Exon junction core complex, MAGOH variant: involved in, IDA PMID:19478851
- SMG1C protein kinase complex: involved in, NAS PMID:34698635

Further genes annotated to more specific terms (11):
A1CF, APOBEC1, DHX34, HNRNPAB, NBAS, PABPC1, SYNCRIP, UPF1, UPF2, UPF3A, UPF3B

GO term: regulation of nuclear-transcribed mRNA catabolic process, nonsense-mediated decay
Any process that modulates the frequency, rate or extent of nuclear-transcribed mRNA catabolic process, nonsense-mediated decay.
Identifier: GO:2000622
Synonyms: regulation of mRNA breakdown, nonsense-mediated decay; regulation of mRNA catabolic process, nonsense-mediated; regulation of mRNA catabolism, nonsense-mediated; regulation of mRNA degradation, nonsense-mediated decay; regulation of nonsense-mediated mRNA decay; regulation of nuclear mRNA catabolic process, nonsense-mediated decay
Parent terms: is a regulation of mRNA catabolic process
Regulates: regulates nuclear-transcribed mRNA catabolic process, nonsense-mediated decay
Child terms with annotated genes: negative regulation of nuclear-transcribed mRNA catabolic process, nonsense-mediated decay (10); positive regulation of nuclear-transcribed mRNA catabolic process, nonsense-mediated decay (3)
